GO term: actomyosin contractile ring assembly
Species: Schizosaccharomyces pombe
Database: Gene Ontology annotations
Description: The process of assembly of a ring composed of actin, myosin, and associated proteins that will function in cytokinesis.
Identifier: GO:0000915
Synonyms: contractile ring assembly; cytokinesis, actomyosin contractile ring assembly
Parent terms: is a assembly of actomyosin apparatus involved in cytokinesis; is a actomyosin contractile ring organization
Child terms with annotated genes: mitotic actomyosin contractile ring assembly (21); actomyosin contractile ring assembly actin filament organization (5)
Aspect: biological process
Evidence codes: IBA biological aspect of ancestor

Genes annotated directly (1):
- mid1 (anillin-related medial ring protein Mid1): involved in, IBA

Further genes annotated to more specific terms (24):
wsp1, hob3, acp2, cdc4, myo51, cdc15, fic1, for3, cdc3, rng9, adf1, rng8, pxl1, cdc8, naa25, rng2, cdc12, myp2, efr3, acp1, ain1, myo2, act1, imp2
